Disease: Feingold syndrome type 2
Species: Homo sapiens
Database: Orphanet rare diseases and associated genes
Description: A rare, genetic congenital malformation syndrome characterized by microcephaly, short stature, digital anomalies (brachymesophalangy, fifth finger clinodactyly, syndactyly of toes and hypoplastic thumbs) and mild intellectual disabilities but that lacks the manifestations of gastrointestinal atresia.
Identifier: ORPHA:391646
Parent terms: is a Feingold syndrome

Associated genes (1):
- MIR17HG (miR-17-92a-1 cluster host gene): disease-causing germline mutation(s), PMID:21892160
